PRPSAP2 (Homo sapiens): relations recorded in curated interaction databases

PRPSAP2 interacts with ABI1 (IntAct/BioGRID) [PMID 31980649]; AHCY (IntAct) [PMID 28877994]; APP (BioGRID) [PMID 21832049]; BAP1 (BioGRID) [PMID 35446349]; CAPRIN1 (BioGRID) [PMID 35271311]; CAPZB (BioGRID) [PMID 35271311]; CAV1 (IntAct/BioGRID) [PMID 31980649]; CAV2 (IntAct/BioGRID) [PMID 31980649]; CBL (IntAct/BioGRID) [PMID 25036637]; CCNB1 (IntAct/BioGRID) [PMID 28514442, 33961781]; CCNF (BioGRID) [PMID 36114006]; CDC34 (BioGRID) [PMID 29564676]; CDC42 (IntAct/BioGRID) [PMID 31980649]; CDK7 (BioGRID) [PMID 36042349]; CFTR (IntAct) [PMID 36012204]; CLPP (BioGRID) [PMID 32628020]; COPS5 (IntAct/BioGRID) [PMID 21145461]; CTTN (IntAct) [PMID 28877994]; DCUN1D1 (IntAct/BioGRID) [PMID 21145461]; DOCK7 (IntAct/BioGRID) [PMID 28514442]; DOK2 (IntAct/BioGRID) [PMID 31980649]; EFTUD2 (BioGRID) [PMID 28515276]; ELK4 (IntAct/BioGRID) [PMID 31980649]; ELP2 (BioGRID) [PMID 22863883]; EMC4 (BioGRID) [PMID 27342126].
PRPSAP2 interacts with ENDOV (IntAct/HPRD) [PMID 16169070]; FNTB (IntAct/BioGRID) [PMID 28514442, 33961781]; FYN (IntAct/BioGRID) [PMID 31980649]; GALNT16 (IntAct/BioGRID) [PMID 28514442, 33961781]; H2BC18 (IntAct/BioGRID) [PMID 30021884]; HCK (IntAct/BioGRID) [PMID 31980649]; HSPA5 (BioGRID) [PMID 36042349]; IQGAP1 (BioGRID) [PMID 22863883]; IVNS1ABP (IntAct/BioGRID) [PMID 28514442, 33961781]; JUN (IntAct) [PMID 25609649]; LRRC47 (BioGRID) [PMID 22863883]; LRRK2 (IntAct) [PMID 24947832]; LZTR1 (IntAct/BioGRID) [PMID 28514442, 33961781]; MAP1LC3B (BioGRID) [PMID 33545068]; MAPK7 (IntAct/BioGRID) [PMID 31980649]; MAST3 (IntAct/BioGRID) [PMID 25852190]; MTDH (BioGRID) [PMID 22199357]; MTRF1L (BioGRID) [PMID 26344197]; NAPA (IntAct/BioGRID) [PMID 28877994, 33961781]; NAPG (IntAct/BioGRID) [PMID 28514442, 28877994, 33961781]; NCK1 (IntAct/BioGRID) [PMID 31980649]; NFKB1 (IntAct) [PMID 25609649]; NSD2 (BioGRID) [PMID 24923560]; NTNG1 (BioGRID) [PMID 33961781]; NTRK1 (BioGRID) [PMID 25921289].
PRPSAP2 interacts with PAK1 (IntAct/BioGRID) [PMID 31980649]; PARP1 (BioGRID) [PMID 35271311]; PEBP1 (IntAct/BioGRID) [PMID 31980649]; PHGDH (IntAct) [PMID 28877994]; PLEKHA2 (BioGRID) [PMID 19786618]; PLEKHA4 (BioGRID) [PMID 31091453]; PLEKHA7 (IntAct) [PMID 28877994]; PPP1R15A (IntAct) [PMID 29109149]; PRKAR1B (IntAct/BioGRID) [PMID 28514442, 33961781]; PRKCA (IntAct/BioGRID) [PMID 31980649]; PRKCE (IntAct/BioGRID) [PMID 31980649]; PRKCG (IntAct/BioGRID) [PMID 31980649]; PRKCZ (BioGRID) [PMID 29491746]; PRKD1 (IntAct/BioGRID) [PMID 31980649]; PRKN (BioGRID) [PMID 35256949]; PRMT1 (BioGRID) [PMID 34728620]; PRPS1 (IntAct/BioGRID) [PMID 26186194, 26344197, 26496610, 28514442, 32296183, 33961781]; PRPS1L1 (IntAct/BioGRID) [PMID 28514442, 33961781]; PRPS2 (IntAct/BioGRID) [PMID 26186194, 26344197, 28514442, 32296183, 33961781]; PRPSAP1 (IntAct/BioGRID) [PMID 26186194, 28514442, 32296183, 33961781]; PSMD10 (BioGRID) [PMID 22863883]; PTPN12 (IntAct/BioGRID) [PMID 31980649]; PXN (IntAct/BioGRID) [PMID 31980649]; RAB5A (IntAct/BioGRID) [PMID 31980649]; RAC1 (IntAct/BioGRID) [PMID 31980649].
PRPSAP2 interacts with RASA1 (IntAct/BioGRID) [PMID 31980649]; RECQL4 (BioGRID) [PMID 29229926]; RPL19 (BioGRID) [PMID 35271311]; RPN1 (IntAct) [PMID 28877994]; RPRD1B (IntAct) [PMID 28877994]; RPSA (IntAct) [PMID 28877994]; RRBP1 (IntAct) [PMID 28877994]; RSPRY1 (IntAct) [PMID 28877994]; RTCB (BioGRID) [PMID 35271311]; SAFB (IntAct) [PMID 28877994]; SDC4 (IntAct) [PMID 28877994]; SEC13 (IntAct) [PMID 28877994]; SEC23A (IntAct) [PMID 28877994]; SEC23B (IntAct) [PMID 28877994]; SEC24C (IntAct) [PMID 28877994]; SEH1L (IntAct) [PMID 28877994]; SEMA7A (IntAct) [PMID 28877994]; SEPHS1 (IntAct) [PMID 28877994]; SEPTIN2 (IntAct) [PMID 28877994]; SEPTIN7 (IntAct) [PMID 28877994]; SERPINH1 (IntAct) [PMID 28877994]; SET (IntAct) [PMID 28877994]; SETD1A (IntAct) [PMID 28877994]; SF1 (IntAct) [PMID 28877994]; SFPQ (IntAct) [PMID 28877994].
PRPSAP2 interacts with SFTPA2 (BioGRID) [PMID 33961781]; SGF29 (IntAct) [PMID 28877994]; SGTA (IntAct) [PMID 28877994]; SH2D3C (IntAct/BioGRID) [PMID 31980649]; SH3BGRL (IntAct/BioGRID) [PMID 31980649]; SH3GL1 (IntAct) [PMID 28877994]; SH3KBP1 (IntAct) [PMID 28877994]; SHKBP1 (IntAct) [PMID 28877994]; SIPA1L3 (IntAct) [PMID 28877994]; SLBP (IntAct) [PMID 28877994]; SMN1 (IntAct) [PMID 28877994]; SMN2 (IntAct) [PMID 28877994]; SMTN (IntAct) [PMID 28877994]; SNAI1 (BioGRID) [PMID 29331416]; SNRNP27 (BioGRID) [PMID 33961781]; SNRNP70 (IntAct) [PMID 28877994]; SNRPB2 (BioGRID) [PMID 22863883]; SNW1 (IntAct) [PMID 28877994]; SNX9 (IntAct) [PMID 28877994]; SOCS1 (IntAct/BioGRID) [PMID 31980649]; SORBS1 (IntAct) [PMID 28877994]; SORBS2 (IntAct) [PMID 28877994]; SPINT1 (IntAct) [PMID 28877994]; SPTAN1 (IntAct) [PMID 28877994]; SPTBN1 (IntAct) [PMID 28877994].
PRPSAP2 interacts with SQSTM1 (IntAct) [PMID 28877994]; SRC (IntAct) [PMID 28877994]; SRRM2 (IntAct) [PMID 28877994]; SRRT (IntAct) [PMID 28877994]; SSR1 (IntAct) [PMID 28877994]; SSRP1 (BioGRID) [PMID 35271311]; STOML2 (IntAct) [PMID 28877994]; STON2 (IntAct) [PMID 28877994]; TEX11 (IntAct/BioGRID) [PMID 32296183]; TNIP2 (BioGRID) [PMID 27609421]; TOP1 (BioGRID) [PMID 35271311]; TPT1 (BioGRID) [PMID 28846114]; TRIM28 (BioGRID) [PMID 29955894]; TRIM67 (BioGRID) [PMID 36215168]; UBXN1 (BioGRID) [PMID 26389662]; USP15 (BioGRID) [PMID 28276505]; USP47 (BioGRID) [PMID 33961781]; VAV1 (IntAct/BioGRID) [PMID 31980649]; VTI1B (IntAct/BioGRID) [PMID 28514442]; WIF1 (BioGRID) [PMID 33961781]; YWHAE (BioGRID) [PMID 20462248, 23472066]; ZFP36L2 (BioGRID) [PMID 29449217]; ZRANB1 (BioGRID) [PMID 35944360].